GO term: catalytic activity
Species: Schizosaccharomyces pombe
Database: Gene Ontology annotations
Description: Catalysis of a biochemical reaction at physiological temperatures. In biologically catalyzed reactions, the reactants are known as substrates, and the catalysts are naturally occurring macromolecular substances known as enzymes. Enzymes possess specific binding sites for substrates, and are usually composed wholly or largely of protein, but RNA that has catalytic activity (ribozyme) is often also regarded as enzymatic.
Identifier: GO:0003824
Synonyms: enzyme activity
Parent terms: is a molecular_function
Child terms with annotated genes: cyclase activity (3); oxidoreductase activity (276); transferase activity (746); hydrolase activity (838); lyase activity (91); isomerase activity (160); ligase activity (107); demethylase activity (9); catalytic activity, acting on a protein (504); catalytic activity, acting on a nucleic acid (409); deacylase activity (25); non-ribosomal peptide synthetase activity (2)
Aspect: molecular function
Further genes annotated only to more specific terms: 1930
Evidence codes: IEA electronic annotation; ISM sequence model; NAS non-traceable author statement

Genes annotated directly (3):
- aes1 (phenazine biosynthesis family protein): enables, IEA; ISM
- SPOM_SPAC186.06 (isomerase): enables, IEA; ISM
- urg3 (protein urg3): enables, NAS

Genes annotated directly: enables, IEA (110):
mdh1, ibp1, SPOM_SPAC12G12.16C, rib1, cab4, arg41, icl1, rcl1, gta1, rad8, nad1, rhp16, hnt3, SPOM_SPAC144.17C, abz2, rad13, fpb26, fum1, SPOM_SPBC8E4.05C, ilv1, gpm1, SPOM_SPAPB17E12.14C, rio1, SPOM_SPAC1687.21, alr1,
met16, pdc101, pcs60, mug157, bio2, msh1, SPOM_SPAC11D3.14C, rrp2, lys4, SPOM_SPAC222.13C, SPOM_SPAC806.06C, ade8, mag1, hnt1, pan6, css1, pld1, pdc102, dld2, alr2, fmt1, SPOM_SPCC285.05, tps1, eca39, myh1,
pdc202, rad2, pyr1, aro1, nth1, tps3, pdc201, SPOM_SPBC9B6.11C, SPOM_SPAC186.08C, pcy1, acl1, ect1, sib1, SPOM_SPCC1672.01, ccr4, tyw1, ptb1, rio2, apn2, SPOM_SPAC5H10.03, lys1, maa1, ilv3, tps2, oaa1,
bud32, ade9, rhp1602, SPOM_SPAC22F8.05, srm1, spe1, exo1, leu3, tpp1, rec12, gua1, pgs1, arg7, gcs1, gta2, mta1, rrp1, atl1, mag2, SPOM_SPAC1805.16C, lsc2, cwg2, gln1, aph1, dsd1,
ade5, SPOM_SPAC11D3.15, rhp26, hal3, lip5, mae2, elp3, hac1, cpp1, SPOM_SPAC16E8.17C

Genes annotated directly: enables, ISM (13):
SPOM_SPAC57A10.07, dbs2, SPOM_SPAC959.06C, cmr2, SPOM_SPBC106.03, SPOM_SPBC18E5.01, SPOM_SPBC25B2.10, mug113, SPOM_SPAC18G6.12C, SPOM_SPAC14C4.04, SPOM_SPBC530.07C, SPOM_SPBC16H5.12C, SPOM_SPAC11D3.03C
